Organism: Homo sapiens
Source: Human Phenotype Ontology gene annotations

Genes with this phenotype in their diseases (1):
- FOCAD (focadhesin): liver disease, severe congenital (OMIM:619991, 1/14)

Phenotype: Status asthmaticus
Severe asthma unresponsive to repeated courses of beta-agonist therapy such as inhaled albuterol, levalbuterol, or subcutaneous epinephrine.
Identifier: HP:0012653
Synonyms: Acute severe asthma
Parent terms: is a Asthma
